Organism: Homo sapiens
Source: Gene Ontology annotations
Aspect: biological process
Evidence codes: IBA biological aspect of ancestor; IDA direct assay; IEA electronic annotation; IGI genetic interaction; IMP mutant phenotype; ISS sequence or structural similarity; NAS non-traceable author statement; TAS traceable author statement

Genes annotated directly (38):
- GABRA6 (gamma-aminobutyric acid type A receptor subunit alpha6): involved in, NAS PMID:28528665; IBA
- ANO7 (anoctamin 7): involved in, IDA PMID:22946059
- ANO1 (anoctamin 1): involved in, IMP PMID:22946059; IMP (occurs in type B pancreatic cell) PMID:24885604; IDA PMID:32487539; IBA; 1 more
- SLC1A3 (solute carrier family 1 member 3): involved in, IDA PMID:20477940
- LRRC8A (leucine rich repeat containing 8 VRAC subunit A): involved in, IDA PMID:30095067
- SLC26A5 (solute carrier family 26 member 5): involved in, IBA; IEA
- CLCN3 (Cl-/H+ antiporter 3): involved in, IDA PMID:11274166; IBA
- SLC1A1 (solute carrier family 1 member 1): involved in, IMP PMID:8857541
- CLCN1 (chloride voltage-gated channel 1): involved in, IMP PMID:22521272; IMP PMID:26007199; IMP PMID:26502825
- GABRA4 (gamma-aminobutyric acid type A receptor subunit alpha4): involved in, IDA PMID:35355020; IBA
- CFTR (CF transmembrane conductance regulator): involved in, IDA PMID:11524016; IDA PMID:11707463; IDA PMID:19019741; IMP PMID:19621064; 5 more
- SLC4A1 (solute carrier family 4 member 1 (Diego blood group)): involved in, IDA PMID:14734552
- ANO10 (anoctamin 10): involved in, IDA PMID:22946059; IBA
- GABRB3 (gamma-aminobutyric acid type A receptor subunit beta3): involved in, IMP PMID:22303015; NAS PMID:28528665; IDA PMID:30602789; IDA PMID:35355020; 4 more
- ANO5 (anoctamin 5): involved in, IDA PMID:22946059
- GLRB (glycine receptor beta): involved in, IMP PMID:11929858; NAS PMID:35526563; IBA
- GABRG2 (gamma-aminobutyric acid type A receptor subunit gamma2): involved in, IDA PMID:29950725; IDA PMID:30602789; ISS; IBA; 1 more
- ANO4 (anoctamin 4): involved in, IDA PMID:22946059
- GLRA3 (glycine receptor alpha 3): involved in, NAS PMID:35526563; IDA PMID:9677400; IBA
- SLC26A6 (solute carrier family 26 member 6): involved in, IBA; IEA
- SLC6A1 (solute carrier family 6 member 1): involved in, IDA (has target start location external side of plasma membrane; has target end location cytoplasmic side of plasma membrane; has target start location cytoplasmic side of plasma membrane; has target end location external side of plasma membrane) PMID:10973981
- ANO6 (anoctamin 6): involved in, IMP PMID:22006324; IMP PMID:22946059; IGI with SLC8A1 PMID:25589784; IBA; 1 more
- GABRB1 (gamma-aminobutyric acid type A receptor subunit beta1): involved in, IDA PMID:9039914; IBA
- KCNK1 (potassium two pore domain channel subfamily K member 1): involved in, ISS; IEA
- KCNK2 (potassium two pore domain channel subfamily K member 2): involved in, ISS
- GLRA1 (glycine receptor alpha 1): involved in, IDA PMID:16144831; NAS PMID:35526563; IBA
- GLRA2 (glycine receptor alpha 2): involved in, IDA PMID:23895467; NAS PMID:35526563; IBA
- SLC4A8 (solute carrier family 4 member 8): involved in, IDA (has start location cytoplasmic side of plasma membrane; has end location external side of plasma membrane) PMID:11133997
- SLC26A9 (solute carrier family 26 member 9): involved in, IDA PMID:15800055; IBA
- GABRA1 (gamma-aminobutyric acid type A receptor subunit alpha1): involved in, IDA PMID:29950725; IDA PMID:30602789; IDA PMID:9039914; IBA
- GABRB2 (gamma-aminobutyric acid type A receptor subunit beta2): involved in, IDA PMID:29950725; ISS; IBA
- ANO8 (anoctamin 8): involved in, IMP PMID:22946059
- SLC1A7 (solute carrier family 1 member 7): involved in, ISS
- GABRA2 (gamma-aminobutyric acid type A receptor subunit alpha2): involved in, IDA PMID:9039914; IBA
- GABRD (gamma-aminobutyric acid type A receptor subunit delta): involved in, NAS PMID:28528665; IDA PMID:35355020; IBA
- SLC12A2 (solute carrier family 12 member 2): involved in, NAS PMID:16227993; TAS; ISS (occurs in astrocyte of the cerebral cortex; occurs in cerebral cortex; part of cellular response to potassium ion)
- APOL1 (apolipoprotein L1): involved in, IDA PMID:16020735
- ANO9 (anoctamin 9): involved in, IMP PMID:22946059

Genes annotated directly: involved in, IEA (39):
CLCA1, UCP2, SLC4A3, MFSD8, CLIC2, CLCNKB, CLIC3, SLC6A2, CLCN2, CLIC4, TTYH1, TTYH2, PACC1, CLCA2, SLC1A4, SLC25A14, SLC17A6, CHGB, SLC12A9, CASR, SLC17A8, OCA2, ANO3, TMC4, SLC12A8,
SLC25A27, CLCA4, SLC17A7, SLC4A9, AQP6, FXYD3, TTYH3, CLIC6, SLC4A2, CLCC1, CLCNKA, CLCN6, BSND, CLIC1

Genes annotated directly: involved in, IBA (26):
- GABRP (gamma-aminobutyric acid type A receptor subunit pi)
- GABRR2 (gamma-aminobutyric acid type A receptor subunit rho2)
- SLC26A3 (solute carrier family 26 member 3)
- ANO2 (anoctamin 2)
- SLC26A10P (solute carrier family 26 member 10, pseudogene)
- SLC26A4 (solute carrier family 26 member 4)
- GABRR1 (gamma-aminobutyric acid type A receptor subunit rho1)
- BEST4 (bestrophin 4)
- GABRQ (gamma-aminobutyric acid type A receptor subunit theta)
- GABRR3 (gamma-aminobutyric acid type A receptor subunit rho3)
- GABRE (gamma-aminobutyric acid type A receptor subunit epsilon)
- SLC26A2 (solute carrier family 26 member 2)
- GABRG1 (gamma-aminobutyric acid type A receptor subunit gamma1)
- SLC26A8 (solute carrier family 26 member 8)
- CLCN5 (Cl-/H+ antiporter 5)
- SLC26A11 (solute carrier family 26 member 11)
- GABRG3 (gamma-aminobutyric acid type A receptor subunit gamma3)
- SLC26A1 (solute carrier family 26 member 1)
- CLCN4 (Cl-/H+ antiporter 4)
- SLC26A7 (solute carrier family 26 member 7)
- GABRA3 (gamma-aminobutyric acid type A receptor subunit alpha3)
- CLCN7 (Cl-/H+ antiporter 7)
- BEST3 (bestrophin 3)
- BEST1 (bestrophin 1)
- BEST2 (bestrophin 2)
- GABRA5 (gamma-aminobutyric acid type A receptor subunit alpha5)

Genes annotated directly: involved in, TAS (6):
SLC12A1, SLC12A3, SLC12A4, SLC12A5, SLC12A6, SLC12A7

Shown not to apply (1):
- SLC5A1 (solute carrier family 5 member 1): involved in, IDA PMID:10973981

Complexes and other annotated entities (29):
- Glycine receptor complex, GLRA2-GLRB: involved in, NAS PMID:35526563
- Inward rectifier potassium channel 13 complex: involved in, IEA
- GABA-A receptor, alpha3-beta3-theta: involved in, IEA
- GABA-A receptor, alpha4-beta1-gamma2 complex: involved in, IEA
- GABA-A receptor, alpha1-alpha2-beta2-beta3-gamma2: involved in, IEA
- Glycine receptor complex, GLRA3-GLRB: involved in, NAS PMID:35526563
- GABA-A receptor, alpha1-beta2-beta3-gamma2: involved in, IEA
- GABA-A receptor, alpha4-beta2-gamma2: involved in, IEA
- GABA-A receptor, alpha1-alpha3-beta2-gamma2: involved in, IEA
- GABA-A receptor, alpha1-beta1-beta2-gamma2: involved in, IEA
- GABA-A receptor, beta3-gamma2 complex: involved in, IEA
- GABA-A receptor, alpha1-beta2-delta: involved in, IEA
- Glycine receptor complex, GLRA1-GLRB: involved in, NAS PMID:35526563
- GABA-A receptor, alpha1-alpha2-beta1-beta2-gamma2: involved in, IEA
- GABA-A receptor alpha6-beta2-gamma2: involved in, IEA
- GABA-A receptor, alpha6-beta3-gamma2: involved in, IEA
- GABA-A receptor, alpha1-alpha2-beta2-gamma2: involved in, IEA
- GABA-A receptor, alpha1-beta2-gamma2: involved in, IDA PMID:29950725
- GABA-A receptor, alpha-6/beta-3/delta: involved in, NAS PMID:28528665
- GABA-A receptor alpha6-beta1-gamma2 complex: involved in, IEA
- GABA-A receptor, alpha4-beta3-gamma2: involved in, IEA
- GABA-A receptor, alpha1-beta3-gamma2: involved in, IDA PMID:30602789
- GABA-A receptor, alpha6-beta2-delta: involved in, IEA
- GABA-A receptor, beta3-delta complex: involved in, IEA
- GABA-A receptor, alpha1-beta3 complex: involved in, IEA
- GABA-A receptor, alpha1-alpha2-beta3-gamma2: involved in, IEA
- CLCN7-OSTM1 chloride channel complex: involved in, IEA
- GABA-A receptor, alpha-5/beta-3 complex: involved in, IEA
- GABA-A receptor, alpha4-beta3-delta: involved in, IDA PMID:35355020

GO term: chloride transmembrane transport
The process in which chloride is transported across a membrane.
Identifier: GO:1902476
Parent terms: is a chloride transport; is a monoatomic anion transmembrane transport
